# necap1

Organism: Homo sapiens
Source: Harmonizome dataset GeneRIF Biological Term Annotations
Set type: biological term
Association: gene-biological term associations from literature-supported statements describing functions of genes
Measurement: association by literature curation

NECAP endocytosis associated 1. This gene encodes a protein containing two characteristic WXXF motifs. The encoded protein localizes to clathrin-coated vesicles, where it binds components of the adapter protein complexes and aids in endocytosis. Loss of function of this gene results in early infantile epileptic encephalopathy-21. There is a pseudogene for this gene on chromosome 7. Alternative splicing results in multiple transcript variants. [provided by RefSeq, Jun 2014] (NCBI Entrez Gene Database, 25977)

Genes (2):
NECAP1, NECAP2
